# tail movement variant WBPhenotype:0002287

Organism: Caenorhabditis elegans
Source: WormEnrichr library Phenotypes WormBase 2018
Set type: genes associated with a phenotype

Genes (10):
flp-7, flp-9, gld-1, gpa-9, gpc-1, ins-35, lin-39, npr-8, snf-1, snf-8
